neonatal abstinence syndrome
Xenopus tropicalis, Alliance of Genome Resources disease annotations

A withdrawal disorder that is characterized by a group of problems that occur in a newborn who was exposed to addictive illegal or prescription drugs while in the mother's womb or postnatally following the discontinuance of drug treatment.

Identifier: DOID:9828
Synonyms: drug withdrawal syndrome in newborn; Neonatal Abstinence Syndromes; Neonatal Passive Addiction; Neonatal Passive Addictions; Neonatal Substance Withdrawal; Neonatal Substance Withdrawals
Parent terms: is a withdrawal disorder; is a syndrome; is a substance-related disorder; is a Infant, Newborn, Diseases
Evidence codes: IEA electronic annotation

Associated genes (14):
- oprm1 (opioid receptor, mu 1): implicated via orthology, IEA based on OPRM1 (Hsa)
- comt (catechol-O-methyltransferase): implicated via orthology, IEA based on COMT (Hsa)
- LOC100135405 (uncharacterized LOC100135405): implicated via orthology, IEA based on COMT (Hsa)
- pnoc (prepronociceptin): implicated via orthology, IEA based on PNOC (Hsa)
- cyp2a6.2 (cytochrome P450 family 2 subfamily a member 6 gene 2): implicated via orthology, IEA based on CYP2B6 (Hsa)
- oprk1 (opioid receptor kappa 1): implicated via orthology, IEA based on OPRK1 (Hsa)
- cyp2a6.8 (cytochrome P450 family 2 subfamily A member 6 gene 8): implicated via orthology, IEA based on CYP2B6 (Hsa)
- cyp2a6.9 (cytochrome P450 family 2 subfamily A member 6 gene 9): implicated via orthology, IEA based on CYP2B6 (Hsa)
- cyp2a6.10 (cytochrome P450 family 2 subfamily A member 6 gene 10): implicated via orthology, IEA based on CYP2B6 (Hsa)
- comt.2 (catechol-O-methyltransferase gene 2): implicated via orthology, IEA based on COMT (Hsa)
- cyp2a6.5 (cytochrome P450 family 2 subfamily A member 6 gene 5): implicated via orthology, IEA based on CYP2B6 (Hsa)
- cyp2a6.4 (cytochrome P450 family 2 subfamily A member 6 gene 4): implicated via orthology, IEA based on CYP2B6 (Hsa)
- cyp2a6.6 (cytochrome P450 family 2 subfamily A member 6 gene 6): implicated via orthology, IEA based on CYP2B6 (Hsa)
- cyp2a6.7 (cytochrome P450 family 2 subfamily A member 6 gene 7): implicated via orthology, IEA based on CYP2B6 (Hsa)
